Organism: Homo sapiens
Source: miEAA, NPInter precursor

microRNAs (1):
- hsa-mir-24-1

microRNA set: NONHSAG026250
